ZNF619 (zinc finger protein 619)
Homo sapiens, ChEA3 tissue library, brain

Content: genes co-expressed with the factor in samples of this tissue

Co-expressed genes (300):
MTND4P5, LDHAL6CP, RDH16, TMEM236, CTCFL, F2RL3, HTN1, AKR1B15, PARP15, GALR1, LINC02898, PDE6A, EFCAB3, CFAP69, EIF4E, SLC22A25, OLA1P3, RP11-568K15.1, RP11-153M7.3, SLFN12L, IKZF3, ZNF562, ATP8B3, LCLAT1, SLC30A2,
RP1-76C18.1, CRACR2A, ALPK1, RP11-749H20.3, TOGARAM2, OCLN, ACSM2A, IL12RB1, TCF23, MYOM3, POTEC, FBXO48, DYNAP, GADL1, RP5-1000K24.2, SPATA6L, UGT2A1, ZNF286A, CPN2, RP11-307A17.2, CYP1A2, GTF2IP7, HSD17B2, CABP4, HCAR1,
ZC3H11D, RNF125, KCNK6, SACK1F, DCLRE1C, CA5B, CYSLTR1, AL365202.1, HELB, SHISAL2A, CSNK1A1, REXO1L1P, TNFRSF9, TECRL, TCAF2, KCNA7, KCNE4, ADGRF1, NIBAN3, LY9, NXNL2, RP11-298A10.2, ARHGAP15, SEC14L6, GGT6,
ANKLE1, FYB2, NANOG, KLRD1, EYS, GSG1, NECTIN4, KLF8, TMEM212, TIGD1, AMD1P4, ADGRE2, RP11-286N22.8, RANBP17, STRN3, PRRG4, SIGLEC10, FCAR, KIR3DX1, PKD1L2, HTN3, IYD, ANKRD10, AL023806.1, AEBP2,
ETNK1, CTD-2554C21.2, FGD2, HTRA4, HPSE, ERVW-1, SPN, SLC5A5, SYNE3, CASP14, CCDC38, RP11-386I23.1, RP11-44F14.1, AC008072.1, AP002962.1, DAAM1, LECT2, DELEC1, CTC-281F24.3, TMEM154, CA5A, TPH2, NCMAP, MOCOS, CLN5,
ZNF518A, ACOXL, C5AR2, MRPS17P1, PTPN7, ZNF716, ADH4, TMEM182, FCN1, SLC14A2, OR4A14P, MARCKSL1P2, PTBP2, MEIOC, RP11-490K7.4, SLC9A4, PLA2G4D, WHAMMP3, RASEF, CNOT2, ARID2, ZBTB8B, RP11-484L7.2, KCNE1, SULT1C5P,
FER1L5, NCKAP1L, ACOT11, TRAPPC3L, ATP10B, FAM221A, COLEC11, CIROZ, ORC4, SLC5A1, TRA2A, ARL17B, WTAP, PPP6R3, MMS22L, PCMTD1, LRRC74B, ACSM6, KYNU, CASP10, GCSAML, LYL1, SNX29P2, IL21R, DENND2C,
AC131263.1, XRRA1, WDPCP, TMEM105, RP5-1063M23.3, HNRNPH1, ZNF518B, ABCA9, PCDHA4, UBA6, MCOLN2, SYNE2, OTUD6A, PHIP, TRIM73, WFDC11, DNAJC24, CCDC122, AC109486.1, SCRG1, TNFAIP8, C1orf167, RP11-572P18.1, ADNP, CYP4F8,
THRAP3, SRSF6, ZNF471, EPPIN, ZNF713, PLIN5, CLEC17A, CCDC125, ZNF66, OPHN1, RP11-460G11.2, NPFFR1, NUGGC, CTC-359D24.3, AC144530.1, LGSN, MYLK3, MIER1, XKR5, PABPC1P11, OPRD1, ZNF969P, SULT2A1, PLA2G7, C1orf56,
ZNF660, WTIP, C4orf36, BAG4, ZNF44, TLCD2, ASB3, BSND, LDHC, NLRP12, ACTR3C, LRRC37A2, NUDT19, GABPB2, SLC15A1, RP11-515E23.1, RAD51B, CSPG4P12, CLLU1, KLRK1, TPTEP1, ANKRD20A19P, MAPK1IP1L, POLR2J3, RP11-10O17.1,
SSR1, POC1B, USHBP1, TMEM33, PTGIR, ZNF814, PCDHGA1, SFTPB, SHISA9, RP11-124L9.2, MDS2, MDM4, EFCAB6, MTPAP, TOR1AIP2, INTS6, PON3, HTR3B, TOB1, ACSM2B, RP11-74M13.4, FMO5, SUGT1P3, KLHL28, TSC22D2,
PPP2R5E, OR8S1, ZNF665, CTD-2206N4.4, AP1S3, IAH1, ZNF638, XAF1, NOSTRIN, MCOLN3, PAN3, DNAH2, MPV17L, SLC6A4, C8orf34, HYAL4, CRLF3, SH2D3A, ALG14, CLEC4E, SPATA1, SMG1P4, ALG10B, CHP2, GBP4
